GO term: long-term synaptic potentiation
Species: Canis lupus familiaris
Database: Gene Ontology annotations
Description: A process that modulates synaptic plasticity such that synapses are changed resulting in the increase in the rate, or frequency of synaptic transmission at the synapse.
Identifier: GO:0060291
Parent terms: is a regulation of synaptic plasticity; is a positive regulation of synaptic transmission
Aspect: biological process
Evidence codes: IBA biological aspect of ancestor; IEA electronic annotation

Genes annotated directly (1):
- SLC24A2 (solute carrier family 24 member 2): involved in, IBA; IEA

Genes annotated directly: involved in, IEA (15):
CHRD, CRHR2, MIR320, MIR324, MIR342, MIR421, MIR433, MIR545, MIR95, NFATC4, NOG, SHANK3, SLC24A1, SLC8A3, STX4

Genes annotated directly: involved in, IBA (4):
- GRIN2C (glutamate ionotropic receptor NMDA type subunit 2C)
- GRIN2D (glutamate ionotropic receptor NMDA type subunit 2D)
- GRIN2A (glutamate ionotropic receptor NMDA type subunit 2A)
- GRIN2B (glutamate ionotropic receptor NMDA type subunit 2B)

Complexes and other annotated entities (1):
- familiaris (dog) Cfa-Mir-342_pre stem-loop: involved in, IEA
